# hypomyelinating leukodystrophy 11

Organism: Mus musculus
Source: Alliance of Genome Resources disease annotations
Evidence codes: IEA electronic annotation

A hypomyelinating leukodystrophy characterized by autosomal recessive inheritance of delayed psychomotor development and other neurologic features associated with hypomyelination that has material basis in homozygous or compound heterozygous mutation in the POLR1C gene on chromosome 6p21.

Associated genes (1):
- Polr1c (polymerase (RNA) I polypeptide C): implicated via orthology, IEA based on POLR1C (Hsa)

Identifier: DOID:0060792
Synonyms: 4H leukodystrophy 3; HLD11
Parent terms: is a autosomal recessive disease; is a hypomyelinating leukodystrophy
